Organism: Drosophila melanogaster
Source: Gene Ontology annotations
Aspect: molecular function
Evidence codes: IDA direct assay; ISS sequence or structural similarity

Genes annotated directly (6):
- CG31100 (uncharacterized protein): enables, IDA (part of D-glucose transmembrane transport) PMID:37932430
- Glut3 (Glucose transporter type 3): enables, ISS; ISS PMID:7667301
- MFS3 (Major Facilitator Superfamily Transporter 3): enables, IDA PMID:33551766
- nebu (nebulosa): enables, IDA (part of D-glucose transmembrane transport) PMID:37932430; ISS
- pippin (pippin): enables, IDA PMID:33551766
- Tret1-1 (Trehalose transporter 1-1): enables, IDA PMID:34032568

Further genes annotated to more specific terms (1):
- Smvt (Sodium-dependent multivitamin transporter)

GO term: D-glucose transmembrane transporter activity
Enables the transfer of the D-enantiomer of the hexose monosaccharide glucose from one side of a membrane to the other.
Identifier: GO:0055056
Parent terms: is a hexose transmembrane transporter activity
Child terms with annotated genes: D-glucose:sodium symporter activity (1)
